# GSK317314A

Organism: Homo sapiens
Source: DSigDB
Evidence: kinase inhibitor profiling, GSK panel

Targets (1):
- PLK1 (polo like kinase 1): 4.99% of control activity at 0.1uM; 2.66% of control activity at 1uM
